microRNA set: Mkrn2os
Species: Mus musculus
Database: miEAA, miRTarBase mature

microRNAs (20):
- mmu-miR-139-5p
- mmu-miR-3969
- mmu-miR-1897-5p
- mmu-miR-298-5p
- mmu-miR-3058-5p
- mmu-miR-3473c
- mmu-miR-3079-3p
- mmu-miR-1264-3p
- mmu-miR-129-5p
- mmu-miR-467g
- mmu-miR-669f-3p
- mmu-miR-693-5p
- mmu-miR-582-3p
- mmu-miR-466n-3p
- mmu-miR-466d-3p
- mmu-miR-669m-3p
- mmu-miR-466e-3p
- mmu-miR-653-5p
- mmu-miR-466a-3p
- mmu-miR-297b-3p
